GO term: single strand break repair
Species: Saccharomyces cerevisiae S288C
Database: Gene Ontology annotations
Description: The repair of single strand breaks in DNA. Repair of such breaks is mediated by the same enzyme systems as are used in base excision repair.
Identifier: GO:0000012
Parent terms: is a DNA repair
Aspect: biological process
Evidence codes: IBA biological aspect of ancestor

Genes annotated directly (2):
- HNT3 (DNA 5'-adenosine monophosphate hydrolase): involved in, IBA
- TPP1 (polynucleotide 3'-phosphatase): involved in, IBA
